# 1,3-butadiene

Organism: Homo sapiens
Source: Harmonizome dataset CTD Gene-Chemical Interactions
Set type: chemical
Association: gene-chemical associations by manual literature curation
Measurement: association by literature curation

Genes (13):
CYP2E1, DNMT1, EPHX1, GSTM1, GSTT1, HPRT1, HRAS, KDM4A, KRAS, MPO, SUV39H1, TRPA1, XPC

Link: http://ctdbase.org/detail.go?type=chem&acc=C031763
